Organism: Canis lupus familiaris
Source: Gene Ontology annotations
Aspect: cellular component
Evidence codes: IBA biological aspect of ancestor; IEA electronic annotation; ISS sequence or structural similarity

Genes annotated directly (4):
- LRRC4C (leucine rich repeat containing 4C): is active in, IEA | located in, IEA
- GRIN1 (glutamate ionotropic receptor NMDA type subunit 1): located in, ISS; IEA
- SEMA4C (semaphorin 4C): is active in, IEA | located in, IEA
- ELFN2 (extracellular leucine rich repeat and fibronectin type III domain containing 2): is active in, IEA | located in, IEA

Genes annotated directly: located in, IEA (19):
ABHD17A, ABHD17B, ABHD17C, CACNA1C, CACNG5, DAGLA, DLG1, DLG2, DLG4, ELFN1, GSG1L, LIN7A, LIN7B, LIN7C, LOC483087, LRFN2, LRRC4, PLPPR4, SORCS2

Genes annotated directly: is active in, IBA | located in, IEA (14):
- LRRC4B (leucine rich repeat containing 4B)
- CACNG4 (calcium voltage-gated channel auxiliary subunit gamma 4)
- DLG3 (discs large MAGUK scaffold protein 3)
- LRFN4 (leucine rich repeat and fibronectin type III domain containing 4)
- SLITRK1 (SLIT and NTRK like family member 1)
- LRFN1 (leucine rich repeat and fibronectin type III domain containing 1)
- NETO1 (neuropilin and tolloid like 1)
- SYNDIG1 (synapse differentiation inducing 1)
- LRFN5 (leucine rich repeat and fibronectin type III domain containing 5)
- ATP2B2 (ATPase plasma membrane Ca2+ transporting 2)
- SLITRK3 (SLIT and NTRK like family member 3)
- CACNG8 (calcium voltage-gated channel auxiliary subunit gamma 8)
- ADAM22 (ADAM metallopeptidase domain 22)
- CACNG7 (calcium voltage-gated channel auxiliary subunit gamma 7)

Genes annotated directly: is active in, IBA; IEA | located in, IEA (4):
CACNG2, CACNG3, GRID2, SORCS3

Genes annotated directly: is active in, IBA; IEA (9):
- GRIN3A (glutamate ionotropic receptor NMDA type subunit 3A)
- CLSTN2 (calsyntenin 2)
- GRID1 (glutamate ionotropic receptor delta type subunit 1)
- IGSF21 (immunoglobin superfamily member 21)
- NETO2 (neuropilin and tolloid like 2)
- GRIK5 (glutamate ionotropic receptor kainate type subunit 5)
- GRIN2C (glutamate ionotropic receptor NMDA type subunit 2C)
- GRIK3 (glutamate ionotropic receptor kainate type subunit 3)
- GRIN2A (glutamate ionotropic receptor NMDA type subunit 2A)

Genes annotated directly: is active in, IEA (12):
- PTPRO (protein tyrosine phosphatase receptor type O)
- ERBB4 (erb-b2 receptor tyrosine kinase 4)
- NECTIN3 (nectin cell adhesion molecule 3)
- SEMA4B (semaphorin 4B)
- DCC (DCC netrin 1 receptor)
- RGS7BP (regulator of G protein signaling 7 binding protein)
- GPR158 (G protein-coupled receptor 158)
- NOTCH1 (notch receptor 1)
- SHISA9 (shisa family member 9)
- CSMD2 (CUB and Sushi multiple domains 2)
- ADGRB3 (adhesion G protein-coupled receptor B3)
- CRHR1 (corticotropin releasing hormone receptor 1)

Genes annotated directly: is active in, IBA (12):
- IQSEC3 (IQ motif and Sec7 domain ArfGEF 3)
- CLSTN3 (calsyntenin 3)
- GRM5 (glutamate metabotropic receptor 5)
- GRM1 (glutamate metabotropic receptor 1)
- GRIA1 (glutamate ionotropic receptor AMPA type subunit 1)
- GRIN2D (glutamate ionotropic receptor NMDA type subunit 2D)
- IQSEC2 (IQ motif and Sec7 domain ArfGEF 2)
- LINGO3 (leucine rich repeat and Ig domain containing 3)
- GRIA3 (glutamate ionotropic receptor AMPA type subunit 3)
- GRIN2B (glutamate ionotropic receptor NMDA type subunit 2B)
- GRIK2 (glutamate ionotropic receptor kainate type subunit 2)
- GRIN3B (glutamate ionotropic receptor NMDA type subunit 3B)

Further genes annotated to more specific terms (1):
- FGF22 (fibroblast growth factor 22)

GO term: postsynaptic density membrane
The membrane component of the postsynaptic density. This is the region of the postsynaptic membrane in which the population of neurotransmitter receptors involved in synaptic transmission are concentrated.
Identifier: GO:0098839
Parent terms: is a postsynaptic specialization membrane; part of postsynaptic density
Child terms with annotated genes: extrinsic component of postsynaptic density membrane (1)
